# abnormal bile secretion

Organism: Mus musculus
Source: Mouse Genome Informatics, Mammalian Phenotype annotations of single-gene genotypes

any anomaly in the quantity or rate of bile secreted through the bile ducts in a given length of time

Genes whose perturbation gives this phenotype (12):
- Abcb11 (ATP-binding cassette, sub-family B member 11): Abcb11<tm1Wng>/Abcb11<tm1Wng> PMID:11172067
- Abcb4 (ATP-binding cassette, sub-family B member 4): Abcb4<tm1Bor>/Abcb4<tm1Bor> PMID:8106172
- Abcc2 (ATP-binding cassette, sub-family C member 2): Abcc2<tm1Ahs>/Abcc2<tm1Ahs> PMID:16611851; Abcc2<tm1Dgen>/Abcc2<tm1Dgen> PMID:16421286
- Abcg5 (ATP binding cassette subfamily G member 5): Abcg5<tm1Plo>/Abcg5<tm1Plo> PMID:16614371
- Atp8b1 (ATPase, class I, type 8B, member 1): Atp8b1<tm1Nbf>/Atp8b1<tm1Nbf> PMID:14976163
- Cyp8b1 (cytochrome P450, family 8, subfamily b, polypeptide 1): Cyp8b1<tm1Rus>/Cyp8b1<tm1Rus> PMID:12393855
- Nr1h4 (nuclear receptor subfamily 1, group H, member 4): Nr1h4<tm1Kok>/Nr1h4<tm1Kok> PMID:12917447
- P2ry13 (purinergic receptor P2Y, G-protein coupled 13): P2ry13<tm1Loma>/P2ry13<tm1Loma> PMID:20830789
- Pctp (phosphatidylcholine transfer protein): Pctp<tm1Bor>/Pctp<tm1Bor> PMID:15576839
- Scp2 (sterol carrier protein 2, liver): Scp2<tm1Usee>/Scp2<tm1Usee> PMID:11673458
- Slc10a1 (solute carrier family 10 (sodium/bile acid cotransporter family), member 1): Slc10a1<tm1Tac>/Slc10a1<tm1Tac> PMID:25641256
- Stard10 (StAR related lipid transfer domain containing 10): Stard10<tm1Saaa>/Stard10<tm1Saaa> PMID:23200860

Identifier: MP:0004772
Parent terms: is a abnormal bile duct physiology; is a abnormal gallbladder physiology
